Cell type: Schwann cell precursor, Myenteric plexus
Species: Mus musculus
Database: CellMarker 2.0
Papers: Diversification of molecularly defined myenteric neuron classes revealed by single-cell RNA sequencing. Nature neuroscience 2020 (PMID 33288908)
Tissue: Myenteric plexus
Condition: normal

Marker genes (3):
- Mpz (myelin protein zero): experiment (PMID 33288908)
- Dhh (desert hedgehog): experiment (PMID 33288908)
- Mal (myelin and lymphocyte protein, T cell differentiation protein): experiment (PMID 33288908)
